Set: neurexin family protein binding (GO:0042043)
Species: Drosophila melanogaster
Database: FlyEnrichr library GO Molecular Function 2018
Set type: genes annotated to a Gene Ontology molecular function

Genes (9):
CASK, CG10339, Gli, Nlg1, Nlg2, Nlg3, Nlg4, Nrx-1, Spn
